cellular response to glucose starvation
Sus scrofa, Gene Ontology annotations

Any process that results in a change in state or activity of a cell (in terms of movement, secretion, enzyme production, gene expression, etc.) as a result of deprivation of glucose.

Identifier: GO:0042149
Parent terms: is a cellular response to starvation
Aspect: biological process
Evidence codes: IBA biological aspect of ancestor; IEA electronic annotation; ISS sequence or structural similarity

Genes annotated directly (9):
- PRKAA2 (protein kinase AMP-activated catalytic subunit alpha 2): involved in, ISS; IBA; IEA
- PRKAA1 (protein kinase AMP-activated catalytic subunit alpha 1): involved in, IEA; ISS; IBA
- PLIN3 (perilipin 3): involved in, ISS
- BECN1 (beclin 1): involved in, IEA; ISS
- PRKAG3 (protein kinase AMP-activated non-catalytic subunit gamma 3): involved in, IBA
- PLIN2 (perilipin 2): involved in, ISS
- PRKAG1 (protein kinase AMP-activated non-catalytic subunit gamma 1): involved in, IBA
- PIK3C3 (phosphatidylinositol 3-kinase catalytic subunit type 3): involved in, IEA; ISS
- NUAK2 (NUAK family kinase 2): involved in, IBA; IEA

Genes annotated directly: involved in, IEA (27):
RRP8, ATF4, EIF2AK3, TULP3, AXIN1, ITFG2, KICS2, KAT5, STK11, SESN3, ATG14, KPTN, HSPA5, BHLHA15, SZT2, SH3GLB1, ASNS, SESN1, HNRNPA1, MTMR3, PSENEN, FOXO3, NFE2L2, MYBBP1A, SESN2,
YWHAZ, PIK3R4
